GO term: sensory neuron migration
Species: Rattus norvegicus
Database: Gene Ontology annotations
Description: The orderly movement of a sensory neuron from one site to another.
Identifier: GO:1904937
Parent terms: is a neuron migration
Aspect: biological process
Evidence codes: IMP mutant phenotype

Genes annotated directly (1):
- Pax6 (paired box 6): involved in, IMP PMID:16510508
